PD231299
Homo sapiens, Probes & Drugs

Targets (6):
- AMPC: biochemical pActivity 4.6
- FFP: biochemical pActivity 4.4
- ALDH1A1 (aldehyde dehydrogenase 1 family member A1): biochemical pActivity 4.7
- HPGD (15-hydroxyprostaglandin dehydrogenase): biochemical pActivity 4.5
- IMPA1 (inositol monophosphatase 1): biochemical pActivity 7.5
- LMNA (lamin A/C): biochemical pActivity 5.25
